CLOPREDNOL
Homo sapiens, Probes & Drugs

Targets (6):
- ADORA3 (adenosine A3 receptor): biochemical pActivity 4.89
- HTR2C (5-hydroxytryptamine receptor 2C): biochemical pActivity 5.06
- MLNR (motilin receptor): biochemical pActivity 4.8
- NR1I2 (nuclear receptor subfamily 1 group I member 2): biochemical pActivity 5.36
- NR3C1 (nuclear receptor subfamily 3 group C member 1): agonist; biochemical pActivity 7.5
- PGR (progesterone receptor): biochemical pActivity 5.68
